negative regulation of epithelial cell proliferation involved in lung morphogenesis
Rattus norvegicus, Gene Ontology annotations

Any process that stops, prevents or reduces the frequency, rate or extent of epithelial cell proliferation involved in lung morphogenesis.

Identifier: GO:2000795
Parent terms: is a negative regulation of epithelial cell proliferation; is a regulation of epithelial cell proliferation involved in lung morphogenesis
Regulates: negatively regulates epithelial cell proliferation involved in lung morphogenesis
Aspect: biological process
Evidence codes: ISO sequence orthology

Genes annotated directly (1):
- Nfib (nuclear factor I/B): involved in, ISO
